Organism: Homo sapiens
Source: Gene Ontology annotations
Aspect: molecular function
Evidence codes: EXP inferred from experiment; IBA biological aspect of ancestor; IDA direct assay; IEA electronic annotation; IMP mutant phenotype; ISS sequence or structural similarity; NAS non-traceable author statement; TAS traceable author statement

Genes annotated directly (32):
- PLA2G3 (phospholipase A2 group III): enables, TAS PMID:10713052; IDA PMID:12522102; IDA PMID:18801741; IDA PMID:28947740; 1 more
- PLA2G5 (phospholipase A2 group V): enables, IDA PMID:23533611; TAS PMID:8300559; IEA; IBA
- PLAAT5 (phospholipase A and acyltransferase 5): enables, EXP PMID:19000777; IDA PMID:22825852; IEA; IBA
- PLA2G4E (phospholipase A2 group IVE): enables, IEA; ISS; IBA
- PLA2G1B (phospholipase A2 group IB): enables, EXP PMID:10681567; IDA PMID:1420353; IDA PMID:17603006; IDA PMID:1918029; 4 more
- PNPLA2 (patatin like domain 2, triacylglycerol lipase): enables, IDA PMID:15364929; IDA PMID:17032652; IEA
- PLA2G4F (phospholipase A2 group IVF): enables, EXP PMID:29158256; IEA; IBA
- PLA2G4B (phospholipase A2 group IVB): enables, IDA PMID:10085124; EXP PMID:10358058; IDA PMID:10358058; EXP PMID:16617059; 4 more
- PLA2G7 (phospholipase A2 group VII): enables, IDA PMID:2040620; IDA (has input phosphatidylcholine; part of plasma lipoprotein particle oxidation; occurs in low-density lipoprotein particle; has input 2-O-acetyl-1-O-hexadecyl-sn-glycero-3-phosphocholine; part of platelet activating factor metabolic process) PMID:8624782
- PLB1 (phospholipase B1): enables, TAS; IEA; ISS; IBA
- PLAAT2 (phospholipase A and acyltransferase 2): enables, EXP PMID:19615464; EXP PMID:22605381; IDA PMID:22825852; IEA; 1 more
- PNPLA4 (patatin like domain 4, phospholipase and triacylglycerol lipase): enables, IDA PMID:15364929; IEA
- PLA2G2E (phospholipase A2 group IIE): enables, TAS PMID:10681567; IDA PMID:28883454; IEA; IBA
- PLA2G2A (phospholipase A2 group IIA): enables, IDA PMID:10358193; EXP PMID:10455175; EXP PMID:10681567; IDA PMID:17069818; 5 more
- PLA2G2F (phospholipase A2 group IIF): enables, IDA PMID:11112443; NAS PMID:11112443; IEA; IBA
- PLAAT3 (phospholipase A and acyltransferase 3): enables, IDA PMID:19047760; EXP PMID:19615464; IDA PMID:20100577; EXP PMID:20837014; 5 more
- PLA2G12A (phospholipase A2 group XIIA): enables, NAS PMID:11031251; IEA; IBA
- PLAAT4 (phospholipase A and acyltransferase 4): enables, EXP PMID:19615464; IDA PMID:20100577; EXP PMID:22605381; IDA PMID:22825852; 2 more
- PNPLA3 (patatin like domain 3, 1-acylglycerol-3-phosphate O-acyltransferase): enables, IDA PMID:15364929; IEA
- PLA2G2D (phospholipase A2 group IID): enables, TAS PMID:10455175; IDA PMID:10681567; IEA; IBA
- PLA2G6 (phospholipase A2 group VI): enables, IDA PMID:15908428; IDA PMID:20886109; IDA PMID:23533611; TAS PMID:9417066; 2 more
- PLA2G10 (phospholipase A2 group X): enables, IDA PMID:12021277; IDA PMID:12359733; IDA PMID:16146426; IDA PMID:16962371; 3 more
- PLA2G4D (phospholipase A2 group IVD): enables, IDA PMID:14709560; IEA; IBA
- PLA2G15 (phospholipase A2 group XV): enables, IDA PMID:29724779; TAS; IEA; ISS; 1 more
- ABHD3 (abhydrolase domain containing 3, phospholipase): enables, IMP PMID:21926997; IEA; ISS; IBA
- PRDX6 (peroxiredoxin 6): enables, IMP (has input 1,2-di-O-palmitoyl-sn-glycero-3-phosphocholine) PMID:10893423; IDA PMID:26830860; IEA
- OC90 (otoconin 90): enables, IEA; IBA
- PNPLA8 (patatin like domain 8, phospholipase A2): enables, IDA PMID:10744668; IDA PMID:10833412; IDA PMID:15695510; IDA PMID:15908428; 5 more
- PLA2G2C (phospholipase A2 group IIC): enables, IBA
- PLAAT1 (phospholipase A and acyltransferase 1): enables, IDA PMID:21880860; IDA PMID:22825852; IDA PMID:27623847; IEA; 1 more
- PLA2G4A (phospholipase A2 group IVA): enables, EXP PMID:10358058; IDA PMID:12672805; IDA PMID:14709560; IDA PMID:16617059; 10 more
- PLA2G4C (phospholipase A2 group IVC): enables, IDA PMID:10085124; EXP PMID:10358058; EXP PMID:14529291; EXP PMID:9705332; 2 more

Genes annotated directly: enables, IEA (4):
- PGAP6 (post-GPI attachment to proteins 6)
- PLA2G12B (phospholipase A2 group XIIB)
- PROCA1 (protein interacting with cyclin A1)
- LCAT (lecithin-cholesterol acyltransferase)

GO term: A2-type glycerophospholipase activity
A glycerophospholipase activity that cleaves the fatty acid attached to the sn-2 position of the glycerol group of a glycerophospholipid. Substrates include phosphatidylcholine, phosphatidylethanolamine, choline plasmalogen and phosphatides.
Identifier: GO:0004623
Synonyms: phospholipase A2 activity
Parent terms: is a glycerophospholipase activity; is a carboxylic ester hydrolase activity
